15955831-Table5
Homo sapiens, Harmonizome dataset GeneSigDB Published Gene Signatures

Study: PMID:15955831
Link: http://genesigdb.org/genesigdb/signaturedetail.jsp?signatureId=15955831-Table5
Set type: PubMedID
Association: gene-PubMedID associations by PubMedID of publication reporting gene signature
Measurement: association by data aggregation

Genes (53):
- DYSF (dysferlin)
- RETN (resistin)
- GOLM1 (golgi membrane protein 1)
- TNS2 (tensin 2)
- DACH1 (dachshund family transcription factor 1)
- TSPAN2 (tetraspanin 2)
- PPARG (peroxisome proliferator activated receptor gamma)
- SLCO4C1 (solute carrier organic anion transporter family member 4C1)
- SIRPB1 (signal regulatory protein beta 1)
- ADGRE3 (adhesion G protein-coupled receptor E3)
- CREB5 (cAMP responsive element binding protein 5)
- CIITA (class II major histocompatibility complex transactivator)
- MAPK8IP1 (mitogen-activated protein kinase 8 interacting protein 1)
- STBD1 (starch binding domain 1)
- XRCC4 (X-ray repair cross complementing 4)
- EIF1AY (eukaryotic translation initiation factor 1A Y-linked)
- PCNX1 (pecanex 1)
- LIN7A (lin-7 cell polarity scaffold A)
- TACSTD2 (tumor associated calcium signal transducer 2)
- STEAP4 (STEAP4 metalloreductase)
- NSL1 (NSL1 component of MIS12 kinetochore complex)
- IFNA4 (interferon alpha 4)
- IL2RA (interleukin 2 receptor subunit alpha)
- BMX (BMX non-receptor tyrosine kinase)
- ERAP2 (endoplasmic reticulum aminopeptidase 2)
- CAPN3 (calpain 3)
- ITGA7 (integrin subunit alpha 7)
- FOLR3 (folate receptor gamma)
- CH25H (cholesterol 25-hydroxylase)
- ENTPD7 (ectonucleoside triphosphate diphosphohydrolase 7)
- C7 (complement C7)
- UGCG (UDP-glucose ceramide glucosyltransferase)
- CEACAM1 (CEA cell adhesion molecule 1)
- HGF (hepatocyte growth factor)
- HP (haptoglobin)
- EPB41 (erythrocyte membrane protein band 4.1)
- KDM5D (lysine demethylase 5D)
- AHI1 (Abelson helper integration site 1)
- FPR2 (formyl peptide receptor 2)
- DDX3Y (DEAD-box helicase 3 Y-linked)
- IL1RAP (interleukin 1 receptor accessory protein)
- CYP4F3 (cytochrome P450 family 4 subfamily F member 3)
- PALLD (palladin, cytoskeletal associated protein)
- IL3RA (interleukin 3 receptor subunit alpha)
- FLOT2 (flotillin 2)
- FBN2 (fibrillin 2)
- DUSP4 (dual specificity phosphatase 4)
- CR1 (complement C3b/C4b receptor 1 (Knops blood group))
- SPATA1 (spermatogenesis associated 1)
- SPINK1 (serine peptidase inhibitor Kazal type 1)
- TLN2 (talin 2)
- CFHR1 (complement factor H related 1)
- NXF3 (nuclear RNA export factor 3)
